# XRCC3

Organism: Homo sapiens
Source: miEAA, miRTarBase mature

microRNAs (46):
- hsa-miR-1262
- hsa-miR-127-3p
- hsa-miR-1277-5p
- hsa-miR-1295b-5p
- hsa-miR-190a-3p
- hsa-miR-1910-3p
- hsa-miR-1912-3p
- hsa-miR-223-5p
- hsa-miR-3150b-3p
- hsa-miR-410-3p
- hsa-miR-4257
- hsa-miR-4484
- hsa-miR-4514
- hsa-miR-4645-5p
- hsa-miR-4651
- hsa-miR-4673
- hsa-miR-4689
- hsa-miR-4692
- hsa-miR-4701-3p
- hsa-miR-4710
- hsa-miR-4784
- hsa-miR-5011-5p
- hsa-miR-511-3p
- hsa-miR-548aa
- hsa-miR-548ac
- hsa-miR-548an
- hsa-miR-548ap-3p
- hsa-miR-548bb-3p
- hsa-miR-548d-3p
- hsa-miR-548h-3p
- hsa-miR-548t-3p
- hsa-miR-548z
- hsa-miR-5580-3p
- hsa-miR-574-5p
- hsa-miR-6075
- hsa-miR-6134
- hsa-miR-6511a-5p
- hsa-miR-6736-5p
- hsa-miR-6746-3p
- hsa-miR-6748-5p
- hsa-miR-6768-3p
- hsa-miR-6769a-5p
- hsa-miR-6769b-5p
- hsa-miR-6858-5p
- hsa-miR-6867-5p
- hsa-miR-765
